Organism: Homo sapiens
Source: Harmonizome dataset Pathway Commons Protein-Protein Interactions
Set type: interacting protein
Association: protein-protein associations from low-throughput or high-throughput protein-protein interaction data
Measurement: association by data aggregation

Genes (499):
AARS1, ABCF1, ACACA, ACLY, ACOT13, ACOT9, ACTB, ACTBL2, ACTG1, ACTN4, ACTR3, AFDN, AHCY, AHNAK, AIMP2, AKR1C1, ALDH1B1, ALDOA, ALYREF, ANP32B, ANXA1, ANXA2, AP1B1, AP2A1, AP2A2,
AP2B1, AP2M1, APLP1, APLP2, APOBEC3C, APP, ARF6, ARHGEF1, ARL2, ARPC3, ARPC4, ATAD3A, ATP2A3, ATP5F1A, ATP5F1B, ATP5F1C, ATP6V1B2, ATXN1L, AURKA, AXIN1, BAG2, BAG6, BMP2K, BROX, BZW2,
C1QBP, CACYBP, CAND1, CAP1, CAPZA1, CAPZB, CBX3, CCNT1, CCT2, CCT4, CCT5, CD59, CDC16, CDH1, CDK1, CELF2, CEP170, CFL1, CFTR, CKAP5, CLIC2, CLIC5, CLINT1, CLNS1A, CLTA,
CLTB, CLTC, CNN2, CNOT1, COL1A1, COMT, COPB1, COPE, CORO1B, CORO1C, CPNE1, CPSF6, CPSF7, CSK, CSNK2A1, CSNK2B, CYLD, DAB2IP, DDX1, DDX17, DDX18, DDX41, DDX47, DDX6, DHX15,
DHX30, DIAPH1, DIMT1, DIP2A, DLAT, DLD, DNAJB1, DVL1, DVL2, DVL3, ECPAS, EEF1B2, EEF2, EFTUD2, EIF2S3, EIF3B, EIF3F, EIF3K, EIF4A1, EIF4H, EIF5, EIF5B, ELAVL1, EMG1, ENO1,
EPB41, EPCAM, EPN1, EPS15, EPS15L1, EPS8, ERLIN2, ESYT1, ESYT2, FARSB, FAU, FCHO2, FDFT1, FEN1, FERMT3, FGR, FLG2, FLNA, FLNB, FLOT1, FLOT2, FN1, FSCN1, FUS, FYN,
G6PD, GALE, GAR1, GART, GDI2, GLRX3, GLUD1, GMPS, GNA11, GNAI2, GNAI3, GRB2, GSTK1, GSTO1, GTPBP4, H1-5, H2AC1, H2AZ2, H2BC11, H2BC12L, HADHA, HCLS1, HDAC1, HMGA1, HMGB1,
HMGB2, HNRNPDL, HNRNPF, HNRNPH2, HNRNPK, HNRNPL, HSPA1B, HSPA5, HSPA9, HSPG2, HSPH1, IDI1, IGF2BP3, IGF2R, IL1RAPL1, ILF3, ILK, IMPDH2, INPP5D, IPO4, IPO5, IQGAP1, ITGA4, ITGA5, ITGAV,
ITGB1, ITGB3, ITGB5, ITSN1, ITSN2, JUN, KANK2, KARS1, KIDINS220, KPNA2, KPNB1, KRT1, KRT10, KRT18, KRT2, KRT31, KRT5, LASP1, LCP1, LDHA, LDHB, LDLR, LGALS1, LGALS4, LRBA,
LRP1, LRP2, LRP6, LRRC59, LRRFIP2, LSM12, MACF1, MALT1, MAP4, MAPK8, MAPRE1, MCM2, MCM3, MCM6, MDH2, MDN1, MIB1, MPP1, MRPL13, MRPS23, MRPS28, MRPS34, MRPS6, MRTO4, MS4A5,
MSN, MUC13, MUC2, MYH10, MYH9, MYL12B, MYL4, MYL6, MYO6, NAA15, NACA, NAPA, NAPG, NARS1, NAT10, NCBP1, NCK1, NDUFA2, NDUFA5, NDUFA9, NDUFS3, NDUFV2, NECAP1, NECAP2, NHP2,
NOP58, NPM1, NUCLEOLIN, NUP155, NUP205, NUP210, OLA1, PA2G4, PABPN1, PAFAH1B2, PAICS, PCNA, PDAP1, PDCD10, PDCD5, PDHB, PDIA6, PDLIM5, PELP1, PFKL, PFKP, PGAM5, PGK1, PHB1, PHGDH,
PI4KA, PICALM, PIK3R1, PIN1, PKLR, PKM, PLD2, PLEKHA6, POLR1C, POLR2C, PPID, PPP1CA, PPP2CA, PPP2R1A, PRDX1, PRDX3, PRDX6, PRKCB, PRKCD, PRKCG, PRMT1, PRMT5, PRPF19, PRPF4, PRPS2,
PSMA2, PSMA5, PSMA6, PSMB1, PSMB2, PSMB3, PSMB5, PSMC6, PSMD11, PSMD13, PSMG1, PSMG2, PTGES3, PUF60, PYCR1, QARS, QKI, RAB10, RAB11B, RAB35, RAB5C, RAB7A, RAC1, RAE1, RALY,
RAP1B, RAP2B, RBBP4, RBM12, RBM14, RBMX, RCC1, RCC2, REPS1, RNH1, RPA1, RPA2, RPL10A, RPL12, RPL13A, RPL14, RPL15, RPL21, RPL23A, RPL24, RPL27A, RPL28, RPL29, RPL31, RPL35,
RPL36, RPL4, RPL5, RPL6, RPL7, RPL8, RPLP0, RPLP2, RPN1, RPS10, RPS14, RPS15, RPS16, RPS23, RPS24, RPS25, RPS26, RPS7, RSU1, RTCB, RTRAF, RUVBL2, SAR1A, SCRIB, SEC22B,
SEC23B, SEC24B, SEC24C, SEC61B, SEPTIN2, SEPTIN9, SET, SF1, SF3A3, SF3B1, SF3B2, SH3BGRL2, SH3KBP1, SIPA1, SLC25A1, SLC3A2, SMAD2, SMAD3, SMAP2, SMCHD1, SMURF2, SNAP23, SND1, SNRNP70, SNRPA,
SNRPB, SNRPD3, SNRPE, SNU13, SNX9, SORL1, SPTBN1, SRC, SRI, SRP14, SRSF1, SRSF3, SRSF9, SSB, SSBP1, ST13, STIP1, STOM, STON2, STX4, STXBP3, SUB1, SUPT5H, SVIL, SYNCRIP,
TARS1, TFAM, TFAP2A, TFRC, TGFBR1, TGFBR2, TGM2, TK1, TKT, TLE3, TLN1, TMOD3, TPM3, TPR, TRAP1, TRIO, TTC9C, TTLL12, TUBB4B, TUBB6, U2AF1, UBC, UBE2L3, UBE2M, UBE2N,
USP15, USP39, VAPA, VASP, VCL, VPS26A, VPS28, VPS35, WDCP, XPO1, XRCC5, XRCC6, YBX1, YES1, YLPM1, YTHDF2, YWHAB, YWHAE, YWHAG, YWHAH, YWHAQ, YWHAZ, ZW10, ZYX

Gene set: DAB2
Dab, mitogen-responsive phosphoprotein, homolog 2 (Drosophila). This gene encodes a mitogen-responsive phosphoprotein. It is expressed in normal ovarian epithelial cells, but is down-regulated or absent from ovarian carcinoma cell lines, suggesting its role as a tumor suppressor. This protein binds to the SH3 domains of GRB2, an adaptor protein that couples tyrosine kinase receptors to SOS (a guanine nucleotide exchange factor for Ras), via its C-terminal proline-rich sequences, and may thus modulate growth factor/Ras pathways by competing with SOS for binding to GRB2. Alternatively spliced transcript variants encoding different isoforms have been found for this gene. [provided by RefSeq, Oct 2011] (NCBI Entrez Gene Database, 1601)
Link: http://www.ncbi.nlm.nih.gov/gene/1601
